Organism: Escherichia coli K-12 MG1655
Source: iModulonDB, dataset precise278
Method: independent component analysis of an RNA expression compendium
Expression variance explained: 0.00%

Member genes:
- purK (b0522): 5-(carboxyamino)imidazole ribonucleotide synthase [Nucleotide transport and metabolism]
- purE (b0523): N(5)-carboxyaminoimidazole ribonucleotide mutase [Nucleotide transport and metabolism]
- purB (b1131): adenylosuccinate lyase [Nucleotide transport and metabolism]
- add (b1623): adenosine deaminase [Nucleotide transport and metabolism]
- ydhC (b1660): putative transporter YdhC [Amino acid transport and metabolism]
- purT (b1849): phosphoribosylglycinamide formyltransferase 2 [Nucleotide transport and metabolism]
- purF (b2312): amidophosphoribosyltransferase [Nucleotide transport and metabolism]
- cvpA (b2313): colicin V production protein [Function unknown]
- purC (b2476): phosphoribosylaminoimidazole-succinocarboxamide synthase [Nucleotide transport and metabolism]
- purM (b2499): phosphoribosylformylglycinamide cyclo-ligase [Nucleotide transport and metabolism]
- purN (b2500): phosphoribosylglycinamide formyltransferase 1 [Nucleotide transport and metabolism]
- purL (b2557): phosphoribosylformylglycinamide synthetase [Nucleotide transport and metabolism]
- xanP (b3654): xanthine:H(+) symporter XanP [Nucleotide transport and metabolism]
- purD (b4005): phosphoribosylamine--glycine ligase [Nucleotide transport and metabolism]
- purH (b4006): bifunctional AICAR transformylase/IMP cyclohydrolase [Nucleotide transport and metabolism]
- ghxP (b4064): guanine/hypoxanthine transporter GhxP [Function unknown]

iModulon: PurR-1 iModulon
Regulator: PurR
Function: Purine Biosynthesis
Category: Amino Acid and Nucleotide Biosynthesis
Overlap with the known regulon: precision 81%, recall 36%
